Organism: Schizosaccharomyces pombe
Source: Gene Ontology annotations
Aspect: biological process
Evidence codes: EXP inferred from experiment; IBA biological aspect of ancestor; IC inferred by curator; IDA direct assay; IEA electronic annotation; IGI genetic interaction; IMP mutant phenotype; IPI physical interaction; ISM sequence model; ISO sequence orthology; ISS sequence or structural similarity; NAS non-traceable author statement

Genes annotated directly (60):
- cbf12 (DNA-binding transcription factor, CBF1/Su(H)/LAG-1 family Cbf12): involved in, IDA PMID:19101542; IMP PMID:23555033
- cuf1 (Cu-sensing transcription factor Cuf1): involved in, IDA PMID:10593913; IMP (part of cellular response to copper ion starvation) PMID:10593913; IMP (happens during cellular response to copper ion starvation) PMID:11274192; IMP PMID:12244050; 1 more
- sep1 (DNA-binding forkhead transcription factor Sep1): involved in, IMP PMID:25908789
- pho7 (transcription factor Pho1): involved in, IMP (happens during cellular response to phosphate starvation) PMID:28811350
- atf1 (Atf-CREB family transcription factor Atf1): involved in, IMP PMID:24224056; IMP (happens during cellular response to oxidative stress) PMID:28652406
- map1 (DNA-binding transcription factor, MADS-box Map1): involved in, IMP (happens during cellular response to nitrogen starvation; has input mat2-Pc) PMID:2328719; IMP PMID:8668157; IEA; IBA
- prt1 (transcription factor): involved in, IMP (happens during cellular response to chemical stress) PMID:22840777; IBA
- SPOM_SPBC1348.12 (DNA-binding transcription factor): involved in, ISM
- mbx1 (DNA-binding transcription factor, MADS-box Mbx1): involved in, IEA; IBA
- rst2 (DNA-binding transcription factor, glucose starvation sensing, Rst2): involved in, IDA (happens during meiotic cell cycle) PMID:10982411; IMP (part of positive regulation of gluconeogenesis) PMID:11739717; IDA (happens during cellular response to glucose starvation) PMID:24155978
- mat1-Mi (M-specific transcription factor Mi): involved in, IDA PMID:7651414
- gad8 (serine/threonine protein kinase (AGC family) Gad8): involved in, IMP PMID:26912660
- tpx1 (thioredoxin peroxidase Tpx1): involved in, IMP (happens during cellular response to oxidative stress) PMID:24268782
- res2 (MBF transcription factor complex subunit Res2): involved in, IMP PMID:7909513; IBA
- mat1-Mc (M-specific transcription factor Mc): involved in, IMP (has input mfm2) PMID:8196631; IMP (has input mfm1) PMID:8196631; IMP (has input mfm3) PMID:8196631; IMP PMID:9233811; 3 more
- pap1 (DNA-binding transcription factor, oxidative stress-responsive Pap1/Caf3): involved in, IMP (happens during cellular response to oxidative stress) PMID:12100563; IMP PMID:1448080; IMP (happens during cellular response to oxidative stress; has input srx1) PMID:22344694; IMP (happens during cellular response to oxidative stress; has input trr1) PMID:22344694; 4 more
- hsf1 (DNA-binding transcription factor Hsf1): involved in, IDA PMID:21072667
- srb10 (mediator complex cyclin-dependent protein kinase subunit Srb10): involved in, IMP (happens during mitotic cell cycle phase) PMID:22451489
- snf21 (RSC-type complex ATPase Snf21): involved in, IBA; IEA
- res1 (MBF transcription factor complex subunit Res1): involved in, IMP PMID:7739540; IMP PMID:7909513; IMP (happens during mitotic G1 phase) PMID:9303312; IBA
- sty1 (mitogen-activated protein kinase Sty1): involved in, IMP (happens during cellular hyperosmotic salinity response) PMID:8824587; IMP (happens during cellular response to oxidative stress) PMID:9585505
- prr1 (stress-responsive DNA-binding transcription factor Prr1): involved in, IMP (happens during cellular response to oxidative stress) PMID:20919928; IMP (happens during cellular response to oxidative stress; has input srx1) PMID:22344694; IMP (happens during cellular response to oxidative stress; has input trr1) PMID:22344694; IMP (happens during cellular response to oxidative stress; has input ctt1) PMID:22344694
- fil1 (zf-GATA type transcription factor): involved in, IMP (happens during cellular response to amino acid starvation; part of positive regulation of amino acid biosynthetic process) PMID:29432178; IBA
- adn3 (transcription factor Adn3): involved in, ISO; IBA
- cbf11 (DNA-binding transcription factor, CBF1/Su(H)/LAG-1 family Cbf11): involved in, IDA PMID:19101542; IMP PMID:23555033; IMP PMID:27687771; EXP PMID:38482739
- klf1 (DNA-binding transcription factor, zf-fungal binuclear cluster type Klf1): involved in, IMP (happens during cell quiescence) PMID:24167631
- php2 (CCAAT-binding factor complex subunit Php2): involved in, IMP (happens during response to iron ion) PMID:16963626
- SPOM_SPAC29B12.11C (WW domain-binding protein): involved in, ISS
- lsc1 (Lsk1 associated cyclin): involved in, NAS PMID:21931816; IMP (happens during cellular response to nitrogen starvation) PMID:22144909; IBA
- ace2 (DNA-binding transcription factor Ace2): involved in, IMP PMID:16291723
- cuf2 (Cu metalloregulatory transcription factor Cuf2): involved in, IMP PMID:23628763
- zas1 (transcription regulator Zas1): involved in, IDA (has input teb1) PMID:29735745; IDA (has input tom22) PMID:29735745; IDA (has input pmo25) PMID:29735745; IDA (has input pat10) PMID:29735745; 7 more
- ssp2 (AMP-activated serine/threonine-protein kinase catalytic subunit Ssp2): involved in, IMP PMID:22140232
- cdc10 (DNA-binding transcription factor, MBF transcription factor complex subunit Cdc10): involved in, IMP PMID:7739540; IMP (happens during mitotic G1 phase) PMID:9303312; IBA
- sak1 (DNA-binding transcription factor Sak1): involved in, IMP PMID:25908789
- thi1 (DNA-binding transcription factor Thi1): involved in, IMP (has input nmt1) PMID:8163491; IBA
- nro1 (protein Nro1): involved in, IGI with sre1 PMID:19158663
- ams2 (GATA-type transcription factor Ams2): involved in, EXP PMID:17452352; IMP (happens during mitotic cell cycle; has input hhf1) PMID:20230746; IMP (happens during mitotic cell cycle; has input hht1) PMID:20230746; IMP (happens during mitotic cell cycle; has input hta2) PMID:20230746; 6 more
- gaf1 (DNA-binding transcription factor, nutrient sensing, zf-GATA-type Gaf1): involved in, IMP PMID:26152587; IBA
- fkh2 (DNA-binding forkhead transcription factor Fkh2): involved in, IMP PMID:18059475
- pcr1 (DNA-binding transcription factor Pcr1): involved in, IMP PMID:24224056; IMP (happens during cellular response to oxidative stress) PMID:28652406
- adn2 (transcription factor): involved in, ISO; IBA
- php5 (CCAAT-binding factor complex histone fold subunit Php5): involved in, IMP (happens during response to iron ion) PMID:16963626
- ste11 (DNA-binding transcription factor Ste11): involved in, IMP (has input byr2) PMID:1435723; IMP (happens during single-celled organism vegetative growth phase; has input mat2-Pc) PMID:1657709; IMP (has input mei2) PMID:1657709; IMP (has input mat1-Mc) PMID:1657709; 7 more
- esc1 (transcription factor Esc1): involved in, IC PMID:8381348
- plo1 (Polo kinase Plo1): involved in, IMP PMID:12411492
- lsg1 (Lsk1 complex gamma subunit lsg1): involved in, NAS PMID:21931816; IMP (happens during cellular response to nitrogen starvation) PMID:22144909; IBA
- lsk1 (P-TEFb-associated cyclin-dependent protein kinase Lsk1): involved in, NAS PMID:21931816; IMP (happens during cellular response to nitrogen starvation) PMID:22144909
- grx4 (CIA machinery monothiol glutaredoxin Grx4): involved in, EXP PMID:37923140
- pmk1 (MAP kinase Pmk1): involved in, EXP (happens during cellular response to oxidative stress; has input atf1) PMID:22661707; EXP (happens during cellular response to osmotic stress; has input atf1) PMID:22661707
- zip1 (DNA-binding transcription factor Zip1): involved in, IMP (has input ecl1) PMID:28388826
- mei4 (DNA-binding forkhead transcription factor, meiotic Mei4): involved in, IMP PMID:11739743; IMP (happens during meiotic cell cycle) PMID:21775631; IMP PMID:9528784
- reb1: involved in, IMP (happens during cellular response to nitrogen starvation) PMID:21118960
- fra2 (iron-sensor Fra2): involved in, IPI with fep1 (happens during response to iron ion) PMID:24897379; EXP PMID:37923140
- tor1 (TORC2 serine/threonine protein kinase Tor1): involved in, IMP PMID:26912660; IEA
- sre1 (transcription factor Sre1): involved in, IMP (happens during cellular response to hypoxia) PMID:16537923; IEA; IBA
- mtf1 (RNA polymerase-specificity factor Mtf1): involved in, IMP (has input srk1) PMID:21138961
- php3 (CCAAT-binding factor complex subunit Php3): involved in, IMP (happens during response to iron ion) PMID:16963626
- mbx2 (MADS-box transcription factor): involved in, IMP (has input gsf2) PMID:22180499; IMP (has input gsf2) PMID:23311928; IEA; IBA
- mga2 (IPT/TIG ankyrin repeat-containing transcription regulator): involved in, IDA PMID:39652606

Genes annotated directly: involved in, IEA (10):
dal81, deb1, med1, phx1, prz1, psr1, teb1, toe1, toe2, tor2

Genes annotated directly: involved in, IBA (25):
- pch1 (P-TEFB-associated cyclin T Pch1)
- SPOM_SPAC3H8.08C (transcription factor)
- fft3 (protein Fft3)
- toe4 (transcription factor)
- SPOM_SPBC1773.12 (transcription factor)
- gti1 (gluconate transmembrane transporter inducer Gti1)
- thi5 (DNA-binding transcription factor Thi5)
- snf22 (SWI/SNF ATP-dependent chromatin remodeler Snf22)
- fft1 (histone chaperone/ATP-dependent chromatin remodeller Fft1)
- gcn5 (SAGA complex histone acetyltransferase catalytic subunit Gcn5)
- ntu1 (regulatory protein ntu1)
- ldb1 (LIM domain binding protein)
- SPOM_SPBC1773.16C (transcription factor)
- SPOM_SPCC965.10 (transcription factor)
- SPOM_SPCC417.09C (transcription factor)
- fft2 (protein Fft2)
- sre2 (membrane-tethered transcription factor)
- lcp1 (cyclin L family cyclin)
- med13 (mediator complex subunit Med13)
- mat3-Mc (mating type M-specific HMG-box DNA-binding transcription factor Mc at silenced MAT3 locus)
- SPOM_SPAC3C7.04 (transcription factor)
- srb11 (cyclin CycC-like Srb mediator subunit Srb11)
- fep1 (Fe-sensing transcription factor Fep1)
- ntu2 (membrane-tethered transcription factor)
- toe3 (transcription factor)

Genes annotated directly: involved in, ISO (5):
mbf1, srb8, med15, sus1, stb3

Complexes and other annotated entities (1):
- Carboxy-terminal domain protein kinase complex: involved in, NAS PMID:21931816

Further genes annotated to more specific terms (35):
fhl1, med31, med14, med7, caf1, not1, mot2, med18, srb6, med8, med6, srb7, cdk9, cdk11, ifh1, not2, cdc73, ccr4, not3, sfp1, med10, med9, tfg1, pmc4, rpt4,
rcd1, med20, med11, sub1, srb4, pmc3, pin1, rox3, mcs6, cha4

GO term: positive regulation of transcription by RNA polymerase II
Any process that activates or increases the frequency, rate or extent of transcription from an RNA polymerase II promoter.
Identifier: GO:0045944
Synonyms: activation of transcription from RNA polymerase II promoter; positive regulation of transcription from Pol II promoter; positive regulation of transcription from RNA polymerase II promoter; stimulation of transcription from RNA polymerase II promoter; up regulation of transcription from RNA polymerase II promoter; up-regulation of transcription from RNA polymerase II promoter
Parent terms: is a regulation of transcription by RNA polymerase II; is a positive regulation of DNA-templated transcription
Regulates: positively regulates transcription by RNA polymerase II
Child terms with annotated genes: positive regulation of transcription elongation by RNA polymerase II (13); positive regulation of transcription initiation by RNA polymerase II (24); positive regulation of ribosomal protein gene transcription by RNA polymerase II (4)
